ZNF791 (zinc finger protein 791)
Homo sapiens, ChEA3 tissue library, ovary

Content: genes co-expressed with the factor in samples of this tissue

Co-expressed genes (300):
ZNF506, YIPF4, ZNF844, ZNF426, ZNF124, ZNF627, RASEF, ZBTB8A, ZNF439, LCLAT1, FAM228B, ASB3, TYW5, KIAA1328, ZNF26, MAB21L3, ZNF440, CTD-2192J16.17, NOPCHAP1, CLN5, RPAP2, FAM221A, RP11-124L9.2, AGO3, HELB,
ZBTB25, RBM28, PDE4C, IGHVII-30-43, C12orf76, BLOC1S6, ZNF562, MPP7, MIPOL1, HBP1, NUPR1, RIMBP3, ZNF761, ADAMTSL3, AC093826.1, SCAI, ZNF101, SLC35E3, ADAMTS4, HLA-DQA1, CDKL5, ARMC10, CCDC125, ZNF564, MED28,
KLRD1, PPP1R26P3, CTD-2192J16.20, HNRNPA1P54, SPATA31E2P, PDE12, ACTR3BP2, GNRHR2, ZNF445, MYLK3, MPV17L, MRPL42, ASTN2, FRK, ABCG1, DMAC2L, FAM241A, LY75, ZNF660, SFT2D2, ZNF709, AL691477.1, ZNF43, SENP7, ZC3H11D,
ZNF490, LRRC57, SOD2, AC144838.2, ZNF8, STK33, NECTIN4-AS1, PCDHA4, TEX9, CYB5R5, KLHL24, CYSLTR1, RP11-455G16.1, MTND2P20, HINFP, ZNF66, LRMDA, SSTR2, MTCYBP15, MORC4, AC092933.4, ATP9B, GPC2, RP11-814E24.1, AC007347.1,
ARHGEF3, CREBRF, METTL2B, MTCO1P49, REXO1L1P, RP11-96J19.4, CSTPP1, AL596220.1, HAUS3, INTU, CACNA1A, CCDC122, ORAI2, TMEM106B, ZNF623, ZNF7, ZNF626, MED15P7, ZNF250, RILPL2, ABCC9, TBC1D8B, RP4-659I19.1, SAG, LYRM7,
OPHN1, TRIM72, TAF8, APOL4, SMAD5, GMPR, CYP4F9P, ZNF136, MTND2P22, ZNF37BP, SDCBP2P1, NDUFV3, SUGT1, NRSN1, RP11-570L14.1, NMNAT1, WDPCP, CTA-369K23.1, DBT, NDUFB7, CTD-2557P19.4, L2HGDH, FSIP2, PABPC1P12, KANSL1L,
RP11-68D16.2, AP4S1, TOR1AIP2, MTND5P23, AL354828.2, BORCS8, TOGARAM2, VPS35L, ZNF738, RP1-196A12.1, ZNF681, ZNF277, ZNF585B, DPPA4, CD164L2, CTB-10G5.1, RP11-511I11.1, ZSCAN30, ZNF100, RP11-59E19.3, PCSK5, PCMTD1, C17orf75, ZNF561, RP11-103C3.2,
GPR18, FAM120A2P, IPO5P1, MTND5P17, AC073657.1, STK3, TMEM192, POU2AF1, SH3YL1, RP11-113A11.1, SLC1A6, ZNF558, PIGM, RPS6KA5, BTBD19, PEX26, CT476828.21, CT476828.5, RP11-114M1.3, IFT81, CFAP69, EFCAB11, N4BP2L2, MPTX1, TIA1,
RP11-15J10.9, CNN2P4, RP11-361M4.1, POLR1HASP, HDGFL1, PHC3, HOOK3, NEGR1, UBXN2A, GBP4, C9orf72, ZNF268, CARF, NPM1P40, ODF2L, MTND2P18, OR7E100P, CLEC2D, ZNF441, MDS2, GID4, SMAD2, EPC1, TSPAN10, ZNF829,
ZNF674, ZNF708, H2BC26, GABPB2, PABPC1P6, GTPBP10, AL132640.1, ZNF556, SDHAF4, AC018717.2, RP11-701H24.9, PCMTD2, ETNK1, VN2R17P, RP11-189G24.2, MBOAT1, WBP2NL, MTND2P33, XIAP, MTRFR, MTND2P7, PNLIPP1, RP11-25D10.2, AHR, MTND4P1,
EPB41L4A, TMEM45A, AC090154.1, TCAF2, AC009060.1, RP11-362I1.2, WBP1LP6, UBN2, MYOM3, GZMB, NEFMP1, ZNF493, OR7A11P, ZNF546, ZNF252P, GSTK1, PEAK1, RP11-536C10.20, PXMP4, ACADSB, PIAS2, SPINK9, DUX4L19, RP11-740C1.2, SLC4A1APP2,
ZNF273, ZNF587, ZNF554, SERTAD4BP, MTND5P29, SLC38A6, OR7E16P, PGPEP1, MTCO1P47, AC008072.1, AC131263.1, MROH7, TRAPPC2, ZNF397, RP11-52B19.10, ZNF559, PIPSL, WBP1LP1, FRMD4B, SLC33A1, GATAD1, HNF4GP1, CPXM2, SKINT1L, ZNF121
